GO term: establishment of bipolar cell polarity
Species: Candida parapsilosis CDC317
Database: Gene Ontology annotations
Description: The specification and formation of bipolar intracellular organization or cell growth patterns. Bipolar organization is the organization that is a mirror image along an axis from a plane.
Identifier: GO:0061171
Parent terms: is a establishment of cell polarity
Child terms with annotated genes: cell growth mode switching, monopolar to bipolar (2)
Aspect: biological process
Evidence codes: IEA electronic annotation

Genes annotated directly (1):
- HOF1 (formin-binding protein): acts upstream of or within, IEA

Further genes annotated to more specific terms (2):
CPAR2_704020, KIN2
